Organism: Homo sapiens
Source: Harmonizome dataset Pathway Commons Protein-Protein Interactions
Set type: interacting protein
Association: protein-protein associations from low-throughput or high-throughput protein-protein interaction data
Measurement: association by data aggregation

Genes (13):
- ABCA4 (ATP binding cassette subfamily A member 4)
- AKR1B10 (aldo-keto reductase family 1 member B10)
- AKR1C1 (aldo-keto reductase family 1 member C1)
- AKR1C3 (aldo-keto reductase family 1 member C3)
- AKR1C4 (aldo-keto reductase family 1 member C4)
- CLPS (colipase)
- LRAT (lecithin retinol acyltransferase)
- MORF4L1 (mortality factor 4 like 1)
- MORF4L2 (mortality factor 4 like 2)
- PLB1 (phospholipase B1)
- PNLIP (pancreatic lipase)
- RB1 (RB transcriptional corepressor 1)
- RDH11 (retinol dehydrogenase 11)

Gene list: RBP2
retinol binding protein 2, cellular. RBP2 is an abundant protein present in the small intestinal epithelium. It is thought to participate in the uptake and/or intracellular metabolism of vitamin A. Vitamin A is a fat-soluble vitamin necessary for growth, reproduction, differentiation of epithelial tissues, and vision. RBP2 may also modulate the supply of retinoic acid to the nuclei of endometrial cells during the menstrual cycle. [provided by RefSeq, Jul 2008] (NCBI Entrez Gene Database, 5948)
Link: http://www.ncbi.nlm.nih.gov/gene/5948
